Phenotype: increased prostate gland weight
Species: Mus musculus
Database: Mouse Genome Informatics, Mammalian Phenotype annotations of single-gene genotypes
Description: greater than average weight of the gland in males that secretes part of the seminiferous fluid
Identifier: MP:0004961
Synonyms: increased prostate weight
Parent terms: is a enlarged prostate gland; is a abnormal prostate gland weight

Genes whose perturbation gives this phenotype (7):
- Akap12 (A kinase anchor protein 12): Akap12<tm1Ihg>/Akap12<tm1Ihg> PMID:18593908
- Cyp19a1 (cytochrome P450, family 19, subfamily a, polypeptide 1): Cyp19a1<tm1Esi>/Cyp19a1<tm1Esi> PMID:11356695
- Eaf2 (ELL associated factor 2): Eaf2<tm1Zhow>/Eaf2<tm1Zhow> PMID:17873910
- Fgfr2 (fibroblast growth factor receptor 2): Fgfr2<svs>/Fgfr2<svs> PMID:12666202
- Lhcgr (luteinizing hormone/choriogonadotropin receptor): Lhcgr<tm1.1Pnara>/Lhcgr<+> PMID:23861372
- Scrib (scribbled planar cell polarity): Scrib<tm1.2Phum>/Scrib<+> PMID:21965329
- Upk1a (uroplakin 1A): Upk1a<em2Mgef>/Upk1a<em2Mgef> PMID:36042152
